Organism: Homo sapiens
Source: TFLink, small- and large-scale evidence (part 2 of 2)

Targets, continued:
MXI1, MXRA8, MYADM, MYB, MYBBP1A, MYBPC2, MYD88, MYDGF, MYH9, MYL12A, MYL12B, MYL6, MYL6B, MYLIP, MYO18A, MYO18B, MYO19, MYO9A, MYO9B, MYORG, MYPOP, MZT1, N4BP2, NAA16, NAA30,
NAA35, NAA38, NAA40, NAA50, NAA60, NAA80, NABP1, NACC1, NADK2, NAE1, NAF1, NAGK, NAGLU, NAIF1, NANOS3, NANP, NAP1L1, NAP1L4, NAPA, NAPB, NAPEPLD, NARF, NAT14, NAT9, NATD1,
NAXD, NBAS, NBEAL1, NBEAL2, NBPF1, NBPF11, NBPF12, NBPF19, NCAM1, NCAPD2, NCAPG, NCAPG2, NCAPH, NCBP1, NCBP2, NCBP2AS2, NCCRP1, NCDN, NCK1, NCKAP1, NCKAP5L, NCOA1, NCOA3, NCOA5, NCOA6,
NCOA7, NCR3LG1, NDC80, NDE1, NDFIP1, NDFIP2, NDRG1, NDST1, NDST2, NDUFA10, NDUFA11, NDUFA12, NDUFA3, NDUFAB1, NDUFAF3, NDUFAF4, NDUFAF6, NDUFB1, NDUFB2, NDUFB3, NDUFB6, NDUFB7, NDUFB9, NDUFC1, NDUFC2-KCTD14,
NDUFS3, NDUFS4, NDUFS5, NDUFS7, NDUFV1, NDUFV2, NDUFV3, NEBL, NECAB2, NECAP2, NECTIN1, NECTIN2, NEDD1, NEDD8, NEDD8-MDP1, NEIL2, NEK11, NEK2, NEK8, NEK9, NELFB, NELFCD, NELFE, NEMP1, NEMP2,
NEU1, NEURL2, NEURL3, NEURL4, NEUROD4, NFATC3, NFE2, NFE2L1, NFE2L2, NFE2L3, NFIB, NFIL3, NFKBIB, NFKBID, NFKBIL1, NFS1, NFX1, NFYA, NFYC, NGLY1, NGRN, NHERF2, NHLRC2, NHLRC3, NHLRC4,
NHSL3, NIBAN1, NIBAN3, NICN1, NIF3L1, NIPA2, NIPSNAP1, NIT1, NKAPD1, NKTR, NKX3-2, NLE1, NLRP6, NME1, NME2, NME3, NME4, NME6, NME7, NMNAT1, NMT1, NMU, NOB1, NOC3L, NOC4L,
NOL3, NOL7, NOL8, NOL9, NOLC1, NOP14, NOP16, NOP53, NOP9, NOPCHAP1, NOS3, NOSIP, NOTCH1, NOTCH2NLA, NOXA1, NOXO1, NPC1, NPHP1, NPHS1, NPIPB2, NPLOC4, NPRL2, NPRL3, NPW, NQO1,
NQO2, NR0B2, NR1D1, NR1D2, NR1H2, NR2C1, NR2C2, NR2C2AP, NR3C1, NR4A3, NR6A1, NRAS, NRBF2, NRDC, NRF1, NRIP3, NRL, NRN1, NRN1L, NRXN2, NSD2, NSD3, NSFL1C, NSL1, NSMAF,
NSMCE1, NSMF, NSUN2, NSUN4, NT5C, NT5C3A, NT5DC2, NT5DC3, NTAN1, NTAQ1, NTHL1, NTMT1, NTPCR, NTRK1, NUAK2, NUB1, NUBP1, NUCB1, NUCKS1, NUCLEOLIN, NUDCD1, NUDCD2, NUDCD3, NUDT1, NUDT13,
NUDT16L1, NUDT17, NUDT18, NUDT19, NUDT22, NUDT3, NUDT6, NUDT8, NUDT9, NUF2, NUFIP1, NUFIP2, NUMBL, NUP107, NUP133, NUP153, NUP155, NUP160, NUP188, NUP205, NUP210, NUP214, NUP43, NUP50, NUP54,
NUP58, NUP62, NUP62CL, NUP85, NUP88, NUP98, NUPR1, NUTF2, NVL, NXF1, NXN, NXPH3, NXT1, NYAP1, OAS3, OAZ1, OBI1, OBSCN-AS1, OBSL1, OCIAD1, ODAD1, ODAD3, ODC1, ODR4, OGA,
OGDHL, OGFOD1, OGFOD3, OGG1, OLA1, OPA1, OPLAH, OPRL1, ORAI1, ORC1, ORC2, ORC3, ORC6, ORMDL1, OS9, OSBP, OSBPL1A, OSBPL8, OSCAR, OSER1, OSGEP, OSGIN2, OSR2, OST4, OSTC,
OTUB2, OTUD3, OTUD5, OTUD6B, OTULIN, OXCT1, OXNAD1, P3H1, P4HA1, P4HB, PAAF1, PAAT, PABIR1, PABPC1, PABPC1L, PABPN1, PACC1, PAF1, PAFAH1B2, PAFAH1B3, PAFAH2, PAICS, PAIP2, PAK1IP1, PAK4,
PALD1, PALMD, PAMR1, PAN2, PANK3, PANO1, PANX1, PAPOLG, PAQR4, PARD6B, PARK7, PARL, PARN, PARP1, PARP12, PARP2, PARP3, PASD1, PASK, PATJ, PATL2, PATZ1, PAXBP1, PAXIP1, PAXX,
PBK, PBLD, PBRM1, PBX2, PC, PCBD2, PCBP1, PCBP2, PCBP4, PCCA, PCCB, PCDH9, PCGF2, PCGF3, PCGF5, PCID2, PCIF1, PCLAF, PCM1, PCMTD1, PCNP, PCNT, PCNX3, PCNX4, PCOLCE,
PCSK4, PCSK9, PCYT1A, PCYT2, PDAP1, PDCD1, PDCD2, PDCD4, PDCD5, PDCD6, PDCD6IP, PDCD7, PDCL3, PDE11A, PDE12, PDE3B, PDE4A, PDE4C, PDE6D, PDE7A, PDE8A, PDF, PDHA1, PDHX, PDIA4,
PDIK1L, PDLIM1, PDLIM5, PDLIM7, PDP2, PDPR, PDRG1, PDS5A, PDS5B, PDSS1, PDSS2, PDXK, PDZD8, PEBP1, PEBP4, PEF1, PELI2, PELP1, PEMT, PENK, PER1, PER3, PEX1, PEX10, PEX11B,
PEX12, PEX13, PEX14, PEX26, PEX3, PEX6, PEX7, PFDN2, PFDN4, PFDN6, PFKFB3, PFKFB4, PFKL, PFN1, PFN4, PGAM5, PGAP2, PGBD2, PGBD3, PGD, PGLS, PGM2, PGM2L1, PGPEP1, PGS1,
PHB1, PHC3, PHETA1, PHF1, PHF12, PHF13, PHF19, PHF2, PHF20, PHF3, PHF5A, PHF7, PHIP, PHKA2, PHLDA2, PHLPP1, PHPT1, PHRF1, PHTF1, PHTF2, PHYH, PI16, PI4K2A, PI4KA, PIAS3,
PIAS4, PICALM, PIDD1, PIERCE2, PIEZO1, PIF1, PIGBOS1, PIGC, PIGM, PIGO, PIGP, PIGQ, PIGV, PIGW, PIGY, PIGZ, PIH1D2, PIK3CA, PIK3CB, PIK3R1, PIK3R4, PIM1, PIM3, PIMREG, PIN1,
PINK1, PINLYP, PINX1, PIP4K2B, PIP5KL1, PIPOX, PISD, PITHD1, PITPNA, PITPNM1, PITX1, PITX3, PIWIL4, PJA2, PJVK, PKMYT1, PKN1, PKN2, PKN3, PKNOX1, PKP4, PLA1A, PLA2G12A, PLA2G15, PLA2G4C,
PLAA, PLAAT4, PLAU, PLBD2, PLCB2, PLCD3, PLCE1, PLCG1, PLCH2, PLD3, PLD6, PLEC, PLEKHA3, PLEKHA8, PLEKHB2, PLEKHF1, PLEKHF2, PLEKHG2, PLEKHJ1, PLEKHM3, PLEKHO2, PLIN3, PLIN5, PLK3, PLLP,
PLOD1, PLXDC1, PMEPA1, PML, PMS2, PMVK, PNKD, PNKP, PNMT, PNO1, PNPLA4, PNPLA7, PNPLA8, PNPT1, PNRC2, POC1A, POC5, POFUT2, POFUT4, POGLUT1, POGLUT3, POGZ, POLA1, POLA2, POLB,
POLD1, POLD4, POLDIP2, POLDIP3, POLE, POLE2, POLE3, POLE4, POLG, POLG2, POLH, POLR1E, POLR1G, POLR2A, POLR2D, POLR2E, POLR2H, POLR2I, POLR2K, POLR2L, POLR2M, POLR3B, POLR3D, POLR3E, POLR3GL,
POLR3H, POMK, POMT1, POMT2, PON3, POP7, POR, POU2F1, POU2F2, PPARD, PPARG, PPARGC1B, PPAT, PPDPF, PPEF1, PPFIA1, PPFIA3, PPFIA4, PPFIBP1, PPIA, PPIB, PPIG, PPIH, PPIL2, PPIL3,
PPIL4, PPIL6, PPIP5K2, PPM1D, PPM1E, PPM1F, PPM1G, PPM1J, PPOX, PPP1CA, PPP1CB, PPP1R11, PPP1R12B, PPP1R12C, PPP1R13L, PPP1R14B, PPP1R15B, PPP1R16A, PPP1R35, PPP1R37, PPP1R3D, PPP1R3E, PPP1R8, PPP1R9B, PPP2CA,
PPP2R3B, PPP2R3C, PPP2R5A, PPP2R5B, PPP2R5C, PPP3CC, PPP4C, PPP4R3A, PPP5D1P, PPP6C, PPP6R1, PPRC1, PPT2, PPTC7, PQBP1, PRADC1, PRAME, PRDM15, PRDX2, PRDX5, PRDX6, PRELID1, PRELID2, PRELID3A, PRELID3B,
PREX1, PRICKLE3, PRICKLE4, PRIM1, PRIMPOL, PRKAA1, PRKAB2, PRKAR1B, PRKAR2A, PRKCI, PRKCZ, PRKD2, PRKDC, PRMT1, PRMT2IP, PRMT3, PRMT5, PRMT7, PRND, PROCA1, PROKR1, PROS1, PROSER1, PROSER2, PRP4K,
PRPF19, PRPF31, PRPF38A, PRPF40A, PRPF40B, PRPF6, PRPF8, PRPSAP1, PRR14L, PRR19, PRR29, PRR3, PRR7, PRRC1, PRRC2A, PRRC2B, PRRC2C, PRRG2, PRRT1, PRRT3, PRSS8, PRUNE1, PSAP, PSAT1, PSD,
PSMA2, PSMA5, PSMB1, PSMB10, PSMB2, PSMB3, PSMB9, PSMC2, PSMC3IP, PSMC4, PSMC5, PSMC6, PSMD11, PSMD13, PSMD3, PSMD5, PSMD7, PSMD8, PSMD9, PSME1, PSME3, PSME3IP1, PSMF1, PSMG1, PSMG3,
PSPC1, PSRC1, PSTK, PSTPIP2, PTBP1, PTCD1, PTCD2, PTCH2, PTDSS1, PTDSS2, PTEN, PTER, PTGDS, PTGER3, PTGES, PTGES2, PTGES3, PTGES3L, PTH2, PTK2, PTK6, PTK7, PTMA, PTOV1, PTP4A2,
PTP4A3, PTPA, PTPMT1, PTPN1, PTPN18, PTPN23, PTPN7, PTPN9, PTPRF, PTRH1, PTRH2, PTRHD1, PUF60, PUM1, PUM2, PURA, PURB, PURG, PUS1, PUS7, PUSL1, PWP1, PXMP2, PXMP4, PXN,
PXT1, PYCR2, PYCR3, PYM1, PYURF, QKI, QNG1, QPCTL, QPRT, QRSL1, QTGAL, QTRT1, R3HCC1L, R3HDM2, RAB11A, RAB11FIP1, RAB11FIP3, RAB18, RAB1A, RAB1B, RAB21, RAB22A, RAB23, RAB24, RAB27A,
RAB30, RAB31, RAB32, RAB34, RAB36, RAB3A, RAB3D, RAB3GAP1, RAB3IL1, RAB40C, RAB42, RAB4A, RAB4B, RAB5A, RAB5IF, RAB7A, RAB8A, RABEP2, RABGAP1, RABGAP1L, RABGGTB, RAC1, RAC2, RACGAP1, RAD18,
RAD23A, RAD51, RAD51AP1, RAD51B, RAD51C, RAD52, RAD54L, RAD9A, RAET1G, RAG1, RALA, RALBP1, RALGAPA2, RALGAPB, RALGDS, RALGPS2, RALY, RAN, RANBP1, RANBP10, RANBP3, RANBP9, RAP1B, RAP1GAP, RAP1GDS1,
RAP2A, RAP2B, RAPGEF3, RAPGEF6, RARA, RARS2, RASAL2, RASGRP2, RASGRP4, RASSF7, RAVER1, RB1, RB1CC1, RBBP4, RBBP5, RBCK1, RBFOX2, RBKS, RBL1, RBM10, RBM12, RBM12B, RBM14, RBM15, RBM17,
RBM18, RBM19, RBM26, RBM27, RBM28, RBM34, RBM38, RBM39, RBM48, RBM4B, RBM6, RBM8A, RBMX2, RBPJL, RBSN, RC3H1, RC3H2, RCC1, RCC2, RCCD1, RCOR1, RCOR2, RCSD1, RDH10, RDX,
RECQL4, REDIC1, REEP4, REEP6, REL, RELA, RELB, RELCH, RELL2, RELT, REPIN1, REPS1, RER1, RERE, REST, REV1, REV3L, REX1BD, REXO1, REXO2, REXO4, RFC2, RFESD, RFT1, RFX1,
RFX3, RFX7, RFXANK, RGL1, RGL2, RGP1, RGS10, RGS12, RGS5, RGS9BP, RHBDD1, RHBDF1, RHBDL1, RHCG, RHEB, RHOBTB3, RHOC, RHOD, RHOG, RHOQ, RHOT2, RHPN1, RIBC1, RIC8A, RIC8B,
RIF1, RILP, RILPL2, RIN1, RIN3, RING1, RINT1, RIOK1, RIOK2, RIOX1, RIPK2, RIPOR3, RIT1, RITA1, RLF, RMC1, RMDN1, RMDN3, RMI1, RMND1, RMP64, RNASE11, RNASE4, RNASEH1, RNASEH2A,
RNASEK, RNASEK-C17orf49, RNASET2, RND2, RNF11, RNF113A, RNF115, RNF121, RNF122, RNF123, RNF125, RNF126, RNF130, RNF139, RNF141, RNF144A, RNF145, RNF149, RNF157, RNF166, RNF167, RNF170, RNF182, RNF185, RNF187,
RNF2, RNF207, RNF213, RNF215, RNF24, RNF32, RNF34, RNF38, RNF44, RNF6, RNH1, RNMT, RNPEPL1, RNPS1, RO60, ROM1, ROMO1, ROPN1L, RP9, RPA2, RPAP3, RPGR, RPIA, RPL10A, RPL11,
RPL12, RPL13, RPL13A, RPL14, RPL18, RPL21, RPL22, RPL23, RPL23A, RPL26, RPL26L1, RPL27, RPL27A, RPL32, RPL35, RPL35A, RPL36, RPL36A-HNRNPH2, RPL37, RPL41, RPL5, RPL6, RPL7A, RPL7L1, RPL8,
RPLP0, RPLP1, RPLP2, RPN1, RPP21, RPP25, RPP40, RPRD1A, RPRD1B, RPS10, RPS10-NUDT3, RPS11, RPS12, RPS13, RPS14, RPS15, RPS17, RPS18, RPS19, RPS19BP1, RPS20, RPS24, RPS25, RPS27, RPS3A,
RPS4X, RPS6, RPS6KA4, RPS6KA5, RPS6KB2, RPS6KC1, RPS7, RPS8, RPS9, RPSA, RPTOR, RPUSD1, RPUSD4, RRAGC, RRAS, RRM1, RRM2, RRM2B, RRN3, RRP1, RRP15, RRP1B, RRP36, RRP8, RRP9,
RSAD1, RSAD2, RSBN1, RSBN1L, RSF1, RSPH14, RSPH3, RSRC2, RSRP1, RTCA, RTEL1, RTEL1-TNFRSF6B, RTF2, RTKN2, RTL10, RTN4, RTN4IP1, RTTN, RUBCN, RUFY1, RUNDC1, RUNDC3A, RUSC1, RUSC2, RUVBL1,
RUVBL2, RWDD1, RWDD3, RXFP4, RXRB, RXYLT1, S100A1, S100A11, S100A14, S100A2, SACK1E, SACM1L, SAE1, SAFB, SAMD10, SAMD11, SAMD4B, SANBR, SAP130, SAP30, SAR1A, SARAF, SARS1, SART1, SART3,
SASS6, SAXO2, SAXO6, SBF2, SBK3, SBNO1, SC5D, SCAF1, SCAF11, SCAF8, SCAMP1, SCAMP3, SCAMP4, SCAMP5, SCAND3, SCAP, SCAPER, SCARB2, SCD, SCFD1, SCFD2, SCLY, SCMH1, SCML2, SCN4B,
SCN5A, SCN9A, SCNM1, SCO2, SCRIB, SCRN2, SCRN3, SCYL1, SCYL2, SDAD1, SDC3, SDCCAG8, SDE2, SDF2, SDF2L1, SDHA, SDHAF1, SDHAF2, SDHAF3, SDHB, SDHC, SEC11A, SEC11C, SEC13, SEC14L4,
SEC22B, SEC22C, SEC23IP, SEC24A, SEC24B, SEC24C, SEC61B, SEC62, SECISBP2, SECISBP2L, SEH1L, SELENOH, SELENOS, SELENOW, SEMA4B, SEMA7A, SENP1, SENP3, SENP3-EIF4A1, SENP5, SENP7, SEPHS1, SEPHS2, SEPSECS, SEPTIN11,
SEPTIN2, SEPTIN5, SEPTIN6, SEPTIN7, SEPTIN9, SERAC1, SERBP1, SERINC4, SERP1, SERPINB1, SERTAD1, SERTAD2, SERTAD3, SET, SETD1A, SETD1B, SETD4, SETD5, SETD6, SETD9, SETDB1, SETMAR, SETX, SEZ6L2, SF3A1,
SF3A2, SF3A3, SF3B3, SF3B5, SF3B6, SFPQ, SFR1, SFSWAP, SFT2D1, SFT2D2, SFT2D3, SFTA2, SFXN2, SFXN4, SGCE, SGF29, SGK3, SGMS1, SGPL1, SGSM2, SGSM3, SH2B1, SH2B2, SH2B3, SH2D2A,
SH2D3A, SH2D5, SH2D6, SH3BGR, SH3BGRL3, SH3BP5L, SH3GL1, SH3GL3, SH3GLB1, SH3PXD2B, SHB, SHC1, SHF, SHKBP1, SHLD1, SHLD3, SHOC2, SHPK, SHPRH, SHROOM1, SIAH2, SIGMAR1, SIK2, SIL1, SIN3B,
SIPA1L3, SIRAL1, SIRT1, SIRT2, SIRT3, SIRT6, SIRT7, SIX5, SKA3, SKI, SKIC2, SKIC3, SKIL, SKP1, SLAIN2, SLBP, SLC10A7, SLC12A6, SLC12A7, SLC12A9, SLC13A3, SLC15A4, SLC16A5, SLC16A9, SLC17A5,
SLC17A7, SLC18B1, SLC19A2, SLC1A5, SLC20A1, SLC22A4, SLC22A5, SLC24A1, SLC25A1, SLC25A11, SLC25A12, SLC25A13, SLC25A14, SLC25A16, SLC25A20, SLC25A22, SLC25A25, SLC25A28, SLC25A30, SLC25A32, SLC25A35, SLC25A37, SLC25A39, SLC25A40, SLC25A42,
SLC25A51, SLC25A53, SLC25A6, SLC26A2, SLC26A4, SLC27A1, SLC27A4, SLC29A1, SLC29A2, SLC29A3, SLC2A1, SLC2A3, SLC2A4, SLC2A4RG, SLC30A1, SLC30A6, SLC30A9, SLC31A2, SLC33A1, SLC33A2, SLC34A1, SLC35A4, SLC35A5, SLC35B2, SLC35E1,
SLC35E2A, SLC35E2B, SLC35E4, SLC35F2, SLC35F5, SLC35F6, SLC36A1, SLC38A12, SLC38A2, SLC38A6, SLC39A11, SLC39A13, SLC39A3, SLC39A6, SLC39A7, SLC3A2, SLC41A2, SLC44A1, SLC45A3, SLC48A1, SLC4A11, SLC4A2, SLC4A7, SLC50A1, SLC52A2,
SLC5A11, SLC5A3, SLC60A2, SLC66A1, SLC66A3, SLC67A1-AS, SLC67A2, SLC6A19, SLC6A6, SLC71A1, SLC71A2, SLC71A3P, SLC7A5, SLC7A6, SLC7A6OS, SLC7A7, SLC8A2, SLC9A1, SLC9A6, SLC9B1, SLC9D1, SLF2, SLN, SLTM, SLX4,
SLX4IP, SLX9, SMAD2, SMAD5, SMARCA4, SMARCA5, SMARCAL1, SMARCC1, SMARCC2, SMARCD1, SMC1A, SMC2, SMC4, SMCHD1, SMDT1, SMG1, SMG5, SMG7, SMIM1, SMIM10, SMIM10L1, SMIM10L2A, SMIM10L2B, SMIM12, SMIM14,
SMIM29, SMIM30, SMIM7, SMIM8, SMPD1, SMPD2, SMS, SMU1, SMYD2, SMYD5, SNAI1, SNAI3, SNAP23, SNAP29, SNAP47, SNAPC2, SNAPC4, SNAPC5, SNAPIN, SND1, SNIP1, SNN, SNPH, SNRNP200, SNRNP25,
SNRNP70, SNRPA, SNRPA1, SNRPD1, SNRPD2, SNRPE, SNTB2, SNX1, SNX10, SNX11, SNX14, SNX15, SNX17, SNX19, SNX25, SNX27, SNX30, SNX5, SNX8, SOAT1, SOCS1, SOCS2, SOCS3, SOD1, SOD2,
SOHLH2, SON, SORBS1, SOS1, SOS2, SOWAHA, SOX12, SOX18, SOX7, SP1, SP2, SP3, SP4, SP5, SP8, SPAG17, SPAG4, SPAG5, SPAG7, SPAG8, SPAG9, SPARC, SPAST, SPATA1, SPATA24,
SPATA2L, SPATA33, SPATC1L, SPC24, SPCS2, SPCS3, SPDYC, SPECC1, SPEN, SPESP1, SPG11, SPG21, SPG7, SPIRE2, SPNS1, SPOCD1, SPOUT1, SPPL2A, SPPL2B, SPPL3, SPR, SPRED1, SPRED3, SPRYD4, SPRYD7,
SPSB2, SPTAN1, SPTBN4, SPTLC1, SPTLC2, SPTY2D1, SQLE, SRCAP, SRD5A1, SREBF1, SREBF2, SRFBP1, SRGAP3, SRP14, SRP54, SRP9, SRPRA, SRR, SRRD, SRRM2, SRRM5, SRRT, SRSF1, SRSF10, SRSF2,
SRSF3, SRSF4, SRSF5, SRSF7, SRSF9, SRXN1, SS18, SS18L2, SSB, SSBP1, SSBP4, SSMEM1, SSNA1, SSU72, SSX2IP, ST13, ST20, ST3GAL2, ST3GAL3, ST3GAL4, ST6GAL1, ST6GALNAC1, ST6GALNAC4, STAG1, STAG2,
STAM, STAM2, STAP2, STARD3, STARD6, STARD7, STARD9, STAT1, STAT3, STAT5A, STAT5B, STAU2, STEAP1, STEAP1B, STIM2, STIP1, STK10, STK11IP, STK17A, STK26, STK3, STK32C, STK38L, STK4, STK40,
STKLD1, STMN1, STMN3, STMP1, STOM, STOML1, STOML2, STRAP, STRBP, STT3B, STUB1, STX10, STX11, STX16, STX16-NPEPL1, STX18, STX2, STX4, STX5, STX7, STX8, STXBP3, STXBP5L, STYXL1, SUCLA2,
SUDS3, SUFU, SUGCT, SUGP2, SUGT1, SULT2A1, SULT6B1, SUMF1, SUMO2, SUMO3, SUPT16H, SUPT20H, SUPT3H, SUPT6H, SUPT7L, SUPV3L1, SURF4, SURF6, SUSD3, SUV39H2, SVOP, SWI5, SWSAP1, SWT1, SYCE2,
SYCE3, SYCP2L, SYDE2, SYF2, SYMPK, SYN1, SYNGAP1, SYNGR2, SYNGR4, SYNJ1, SYNJ2, SYNRG, SYP, SYPL1, SYS1-DBNDD2, SYT17, SYT7, SYTL3, SYVN1, SZRD1, SZT2, TAB2, TACC3, TACO1, TADA1,
TADA3, TAF11, TAF12, TAF13, TAF1A, TAF1B, TAF5L, TAF6, TAF6L, TAF7, TAF8, TAF9, TAFAZZIN, TAL1, TALDO1, TAMM41, TANGO2, TANGO6, TAOK1, TAOK2, TAP1, TAP2, TAPBP, TARDBP, TARS2,
TAS1R1, TAS1R3, TASOR, TASOR2, TATDN3, TAX1BP3, TBC1D13, TBC1D14, TBC1D17, TBC1D2, TBC1D22A, TBC1D22B, TBC1D23, TBC1D25, TBC1D2B, TBC1D31, TBC1D32, TBC1D7, TBCB, TBCC, TBCD, TBCE, TBCEL, TBK1, TBL1X,
TBL3, TBP, TBX1, TBX18, TBX6, TBXA2R, TCAF1, TCEA2, TCEANC2, TCF12, TCF25, TCF3, TCF4, TCF7L1, TCHP, TCIRG1, TCP1, TCP11L2, TCTN1, TCTN3, TDP1, TDP2, TDRD7, TEAD1, TEAD2,
TEAD3, TEC, TECPR1, TECPR2, TEDC2, TELO2, TEN1, TENT2, TENT4A, TENT4B, TENT5A, TENT5B, TENT5C, TERF2, TERF2IP, TES, TESK1, TESK2, TESMIN, TEX10, TEX11, TEX14, TEX15, TEX19, TEX2,
TEX22, TEX53, TFAP4, TFB2M, TFCP2, TFEB, TFPT, TFRC, TGDS, TGFB1, TGIF2, TGIF2-RAB5IF, TGS1, THAP1, THAP11, THAP12, THAP3, THAP4, THAP5, THAP7, THAP8, THAP9, THBD, THBS3, THEM4,
THEM6, THEMIS2, THNSL1, THOC1, THRAP3, THRB, THUMPD1, THUMPD3, TIAL1, TICAM1, TICAM2, TICRR, TIGD1, TIGD2, TIGD4, TIGD5, TIGD7, TIMCC, TIMELESS, TIMM17A, TIMM17B, TIMM22, TIMM29, TIMM44, TIMM50,
TIMM9, TIMMDC1, TINF2, TIPARP, TIPIN, TIPRL, TJP3, TK2, TKFC, TLCD1, TLCD3B, TLCD4, TLCD4-RWDD3, TLE2, TLE3, TLE5, TLNRD1, TLR5, TM2D2, TM2D3, TM4SF19, TM7SF3, TM9SF4, TMBIM1, TMBIM4,
TMBIM6, TMC8, TMCO1, TMED1, TMED10, TMED2, TMED4, TMED7, TMEM102, TMEM106B, TMEM11, TMEM115, TMEM116, TMEM120A, TMEM120B, TMEM121B, TMEM125, TMEM126B, TMEM127, TMEM128, TMEM131, TMEM131L, TMEM134, TMEM135, TMEM138,
TMEM143, TMEM145, TMEM14A, TMEM14B, TMEM14C, TMEM150A, TMEM151A, TMEM164, TMEM165, TMEM167B, TMEM170B, TMEM177, TMEM179B, TMEM18, TMEM181, TMEM182, TMEM185B, TMEM186, TMEM187, TMEM198, TMEM200B, TMEM201, TMEM205, TMEM208, TMEM217,
TMEM219, TMEM222, TMEM223, TMEM238, TMEM242, TMEM245, TMEM248, TMEM25, TMEM250, TMEM254, TMEM258, TMEM259, TMEM263, TMEM267, TMEM268, TMEM272, TMEM38A, TMEM39A, TMEM41A, TMEM41B, TMEM43, TMEM44, TMEM52, TMEM53, TMEM59,
TMEM60, TMEM63A, TMEM68, TMEM69, TMEM70, TMEM79, TMEM82, TMEM87A, TMEM97, TMEM9B, TMOD3, TMPO, TMPPE, TMSB10, TMTC3, TMUB1, TMUB2, TMX2, TNFAIP2, TNFAIP3, TNFRSF10A, TNFRSF1B, TNFRSF21, TNFSF10, TNIK,
TNIP1, TNIP2, TNK2, TNNI3, TNNI3K, TNPO2, TNPO3, TNRC18, TNRC6B, TNRC6C, TOB2, TOE1, TOGARAM1, TOLLIP, TOMM20, TOMM22, TOMM34, TOMM40, TOMM5, TOMM6, TOMM70, TONSL, TOP1, TOP1MT, TOP3B,
TOR1A, TOR1AIP2, TOR1B, TOR2A, TOR4A, TP53BP1, TP53BP2, TP53INP2, TPD52L2, TPGS1, TPH2, TPMT, TPP2, TPR, TPRA1, TPRG1L, TPT1, TRA2A, TRABD, TRADD, TRAF2, TRAF4, TRAF6, TRAF7, TRAFD1,
TRAK1, TRAK2, TRAM2, TRAP1, TRAPPC1, TRAPPC10, TRAPPC12, TRAPPC13, TRAPPC14, TRAPPC3, TRAPPC5, TRAPPC6A, TRAPPC6B, TRAPPC8, TRDMT1, TRERF1, TREX1, TREX2, TRIAP1, TRIB1, TRIB3, TRIM14, TRIM24, TRIM25, TRIM27,
TRIM28, TRIM33, TRIM37, TRIM39, TRIM41, TRIM44, TRIM46, TRIM52, TRIM54, TRIM56, TRIM58, TRIM59, TRIM63, TRIM66, TRIM67, TRIM69, TRIM7, TRIP10, TRIP13, TRIP4, TRIP6, TRIR, TRMO, TRMT10C, TRMT112,
TRMT13, TRMT1L, TRMT2A, TRMT2B, TRMT5, TRMT6, TRMT61B, TRNAU1AP, TRNT1, TRPC4AP, TRPM7, TRPT1, TRUB2, TSC1, TSC22D1, TSC22D4, TSEN15, TSEN34, TSEN54, TSFM, TSG101, TSGA10, TSLIG1, TSLIG3A, TSLIG3B,
TSLIG3C, TSN, TSNARE1, TSNAX, TSNAX-DISC1, TSNAXIP1, TSPAN1, TSPAN10, TSPAN13, TSPAN14, TSPAN16, TSPAN17, TSPAN4, TSPAN9, TSPYL1, TSR1, TSR3, TSSC4, TSSK3, TSSK6, TSTD2, TTBK2, TTC13, TTC16, TTC17,
TTC19, TTC21A, TTC21B, TTC28, TTC3, TTC31, TTC32, TTC33, TTC39A, TTC4, TTC5, TTC8, TTC9C, TTF2, TTI1, TTI2, TTL, TTLL1, TTLL11, TTLL12, TTLL4, TTPAL, TTYH2, TUBA1B, TUBA1C,
TUBA4A, TUBB, TUBB2A, TUBB4A, TUBB4B, TUBB6, TUBGCP3, TUBGCP6, TUFM, TUFT1, TULP2, TULP3, TUT4, TUT7, TVP23B, TWF1, TWF2, TWSG1, TXLNA, TXN, TXNDC11, TXNDC12, TXNDC17, TXNDC2, TXNDC5,
TXNIP, TXNL4A, TXNRD1, TXNRD2, TYK2, TYMS, TYW2, TYW3, TYW5, TZMP1, U2AF2, UAP1, UBA1, UBA2, UBA52, UBA6, UBAC1, UBAC2, UBALD1, UBAP2, UBAP2L, UBASH3B, UBB, UBC, UBE2B,
UBE2D1, UBE2D2, UBE2D3, UBE2D4, UBE2E1, UBE2G2, UBE2H, UBE2I, UBE2J2, UBE2L3, UBE2M, UBE2Q1, UBE2Q2, UBE2R2, UBE2T, UBE2V2, UBE2Z, UBE3A, UBE3B, UBE3C, UBE3D, UBE4B, UBFD1, UBL3, UBL5,
UBL7, UBLCP1, UBQLN1, UBQLN4, UBR3, UBR4, UBXN1, UBXN10, UBXN2A, UCHL5, UCKL1, UCP2, UCP3, UEVLD, UFD1, UFSP1, UFSP2, UGCG, UGDH, UGGT2, UGP2, UIMC1, ULBP1, ULBP2, ULK3,
ULK4, UMAD1, UNC13D, UNC45A, UNC50, UNC5A, UNG, UNK, UNKL, UPF3A, UPF3B, UPP1, UQCC1, UQCC4, UQCC5, UQCR11, UQCRC2, UQCRH, UQCRQ, URB1, URB2, URGCP, UROD, UROS, USE1,
USF2, USF3, USP10, USP16, USP2, USP20, USP24, USP27X, USP3, USP30, USP32, USP34, USP35, USP37, USP39, USP4, USP42, USP48, USP49, USP5, USP54, USP8, USP9X, USPL1, UTP11,
UTP14A, UTP15, UTP18, UTP23, UTP25, UTP3, UTP6, UVRAG, UVSSA, UXS1, VAC14, VAMP2, VAMP3, VAMP4, VAMP7, VAMP8, VANGL1, VANGL2, VAPA, VARS1, VARS2, VASP, VAV2, VCL, VCPIP1,
VCPKMT, VDAC2, VDAC3, VEGFA, VEGFB, VEZT, VGF, VGLL4, VILL, VIM, VIPAS39, VIRMA, VMA12, VMA22, VMAC, VMP1, VPS11, VPS13A, VPS13B, VPS16, VPS18, VPS25, VPS26B, VPS26C, VPS28,
VPS29, VPS33A, VPS33B, VPS35L, VPS36, VPS37A, VPS37B, VPS37C, VPS37D, VPS45, VPS4A, VPS4B, VPS50, VPS52, VPS8, VPS9D1, VRK3, VSIG10, VSIR, VSTM2L, VTA1, VTI1B, VWA1, VWA5A, VWA7,
VWDE, WAC, WASF1, WASF2, WASHC2C, WASL, WBP1L, WBP4, WDFY1, WDFY2, WDR11, WDR12, WDR18, WDR24, WDR25, WDR27, WDR3, WDR31, WDR37, WDR43, WDR44, WDR45, WDR46, WDR47, WDR53,
WDR55, WDR59, WDR6, WDR62, WDR7, WDR77, WDR81, WDR82, WDR87, WDR97, WEE1, WHR1, WIPF2, WIPI1, WNK4, WNT2B, WNT7A, WNT7B, WRAP53, WRAP73, WSB1, WSB2, WTAP, WWOX, XBP1,
XK, XKR6, XPNPEP1, XPO1, XPO5, XPO6, XPO7, XPR1, XRCC2, XRCC4, XRCC6, XRN2, XTBD1, XXYLT1, XYLB, YAP1, YARS2, YBEY, YBX1, YDJC, YES1, YIF1A, YIF1B, YIPF1, YIPF2,
YIPF3, YJU2, YME1L1, YOD1, YPEL1, YTHDC1, YTHDF1, YTHDF2, YTHDF3, YWHAE, YWHAG, YWHAH, YWHAQ, YWHAZ, ZAR1L, ZBED1, ZBED11, ZBED6, ZBTB12, ZBTB14, ZBTB18, ZBTB22, ZBTB26, ZBTB33, ZBTB34,
ZBTB35, ZBTB37, ZBTB4, ZBTB40, ZBTB42, ZBTB43, ZBTB49, ZBTB5, ZBTB7B, ZBTB8B, ZBTB9, ZC3H10, ZC3H11A, ZC3H11D, ZC3H12A, ZC3H13, ZC3H14, ZC3H18, ZC3H3, ZC3H4, ZC3H6, ZC3H7B, ZC3HAV1, ZC3HC1, ZCCHC2,
ZCCHC24, ZCCHC4, ZCCHC7, ZCCHC8, ZCCHC9, ZCWPW1, ZCWPW2, ZDHHC14, ZDHHC16, ZDHHC18, ZDHHC3, ZDHHC4, ZDHHC6, ZDHHC7, ZDHHC9, ZER1, ZFAND2A, ZFAND3, ZFAND5, ZFAT, ZFHX2, ZFP1, ZFP36L2, ZFP62, ZFP69B,
ZFP82, ZFP91, ZFP91-CNTF, ZFPL1, ZFPM1, ZFR, ZFTRAF1, ZFYVE1, ZFYVE16, ZFYVE19, ZFYVE27, ZHX1, ZHX1-C8orf76, ZKSCAN2, ZKSCAN4, ZKSCAN8, ZMIZ1, ZMPSTE24, ZMYM1, ZMYM3, ZMYM4, ZMYM6, ZMYND12, ZMYND19, ZMYND8,
ZNF10, ZNF121, ZNF133, ZNF14, ZNF140, ZNF146, ZNF165, ZNF169, ZNF174, ZNF177, ZNF180, ZNF181, ZNF184, ZNF197, ZNF2, ZNF205, ZNF212, ZNF221, ZNF229, ZNF239, ZNF250, ZNF26, ZNF260, ZNF268, ZNF276,
ZNF280B, ZNF280C, ZNF280D, ZNF282, ZNF3, ZNF300, ZNF311, ZNF318, ZNF319, ZNF322, ZNF329, ZNF331, ZNF335, ZNF33B, ZNF34, ZNF341, ZNF35, ZNF354A, ZNF354B, ZNF367, ZNF384, ZNF396, ZNF397, ZNF398, ZNF404,
ZNF408, ZNF410, ZNF414, ZNF416, ZNF417, ZNF425, ZNF432, ZNF438, ZNF441, ZNF449, ZNF45, ZNF460, ZNF473, ZNF48, ZNF485, ZNF487, ZNF497, ZNF500, ZNF501, ZNF513, ZNF514, ZNF517, ZNF518A, ZNF518B, ZNF524,
ZNF526, ZNF550, ZNF554, ZNF555, ZNF558, ZNF561, ZNF562, ZNF564, ZNF566, ZNF57, ZNF576, ZNF579, ZNF581, ZNF582, ZNF585B, ZNF589, ZNF593, ZNF594, ZNF596, ZNF598, ZNF599, ZNF607, ZNF613, ZNF615, ZNF620,
ZNF622, ZNF623, ZNF624, ZNF627, ZNF628, ZNF629, ZNF630, ZNF638, ZNF639, ZNF644, ZNF646, ZNF652, ZNF654, ZNF655, ZNF668, ZNF670, ZNF670-ZNF695, ZNF672, ZNF677, ZNF678, ZNF687, ZNF689, ZNF692, ZNF696, ZNF7,
ZNF70, ZNF703, ZNF707, ZNF709, ZNF74, ZNF740, ZNF75A, ZNF75D, ZNF76, ZNF764, ZNF766, ZNF768, ZNF77, ZNF770, ZNF771, ZNF775, ZNF778, ZNF780A, ZNF780B, ZNF784, ZNF787, ZNF789, ZNF790, ZNF791, ZNF792,
ZNF805, ZNF81, ZNF821, ZNF83, ZNF839, ZNF84, ZNF841, ZNF843, ZNF846, ZNF865, ZNFX1, ZNHIT1, ZNHIT2, ZNHIT3, ZNRD2, ZNRF1, ZNRF2, ZNRF3, ZP3, ZSCAN10, ZSCAN12, ZSCAN2, ZSCAN21, ZSCAN22, ZSCAN26,
ZSCAN29, ZSCAN30, ZSCAN31, ZSCAN32, ZSCAN5A, ZSWIM4, ZSWIM7, ZSWIM8, ZSWIM9, ZUP1, ZW10, ZWILCH, ZYG11A, ZYX, ZZZ3

Transcription factor: KLF13 (KLF transcription factor 13)
